# purine ribonucleoside triphosphate metabolic process

Organism: Homo sapiens
Source: Harmonizome dataset GO Biological Process Annotations 2023
Set type: biological process
Association: gene-biological process associations from curated gene annotations
Measurement: association by literature curation

The chemical reactions and pathways involving purine ribonucleoside triphosphate, a compound consisting of a purine base linked to a ribose sugar esterified with triphosphate on the sugar. (Gene Ontology, GO_0009205)

Genes (33):
NADK, CLPX, ENTPD7, MYH3, MYH6, OLA1, ENPP3, RAB23, GNAI3, HSPA8, ENPP1, ATP1B1, CTNS, LRRK2, ABCC6, ATP1A2, RHOQ, NT5E, AK4, MFN1, FIGNL1, BAD, HSPA1A, GIMAP7, EFNA1,
MYH4, RAN, HSPA1B, OPA1, MYH8, NDUFS1, GTPBP1, MYH7

Link: http://amigo.geneontology.org/amigo/term/GO_0009205
